# cnnm2b

Organism: Danio rerio
Source: FishEnrichr library GO Biological Process 2018
Set type: genes annotated to a Gene Ontology biological process

Genes (53):
acvr1l appa appb bag6l bcan bsx cnnm2a coro1a doc2a draxina gdpd3a gli1 gli2a gli2b glra4a gper1 ihhb jun katnb1 lamb1a LOC103910042 ogg1 pafah1b2 pafah1b3 pard6gb
pbx2 pbx4 pcsk7 pcsk9 phf8 pomgnt2 pou4f2 prkci rab18b rel rpl36 sez6l2 slc16a2 sox10 sox19a sox19b sox9a sox9b tal2 tdgf1 toe1 tp63 tsc22d3 ttpa vcana
vcanb xpr1b ywhag1
